Organism: Homo sapiens
Source: miEAA, miRWalk GO mature

microRNAs (178):
hsa-miR-324-5p, hsa-miR-331-3p, hsa-miR-215-5p, hsa-miR-103a-3p, hsa-miR-195-5p, hsa-miR-223-3p, hsa-miR-124-3p, hsa-miR-324-3p, hsa-miR-518b, hsa-let-7a-3p, hsa-let-7b-5p, hsa-miR-186-5p, hsa-let-7a-5p, hsa-miR-296-5p, hsa-miR-30e-3p, hsa-miR-1303, hsa-let-7f-5p, hsa-miR-326, hsa-miR-10b-5p, hsa-miR-196a-5p, hsa-miR-20a-5p, hsa-miR-342-3p, hsa-miR-19b-3p, hsa-miR-92b-3p, hsa-miR-128-3p,
hsa-miR-92b-5p, hsa-miR-145-5p, hsa-miR-378a-3p, hsa-miR-320b, hsa-let-7d-3p, hsa-miR-191-3p, hsa-miR-17-5p, hsa-miR-330-5p, hsa-miR-93-5p, hsa-miR-328-3p, hsa-miR-340-5p, hsa-miR-520b-3p, hsa-miR-151a-5p, hsa-miR-181a-5p, hsa-miR-125b-5p, hsa-miR-126-5p, hsa-miR-99b-3p, hsa-miR-451a, hsa-miR-769-3p, hsa-miR-221-3p, hsa-miR-27b-3p, hsa-miR-122-5p, hsa-miR-1296-5p, hsa-miR-22-3p, hsa-miR-32-5p,
hsa-let-7d-5p, hsa-miR-130b-5p, hsa-miR-454-3p, hsa-miR-19a-3p, hsa-miR-429, hsa-miR-15a-5p, hsa-let-7g-5p, hsa-miR-296-3p, hsa-miR-222-3p, hsa-miR-192-5p, hsa-miR-1301-3p, hsa-miR-769-5p, hsa-miR-374b-5p, hsa-miR-26a-5p, hsa-miR-149-5p, hsa-miR-16-5p, hsa-miR-29b-3p, hsa-miR-30b-5p, hsa-miR-500a-5p, hsa-miR-652-3p, hsa-miR-28-3p, hsa-miR-16-1-3p, hsa-miR-449a, hsa-miR-101-3p, hsa-miR-107,
hsa-miR-18a-5p, hsa-miR-132-3p, hsa-let-7e-5p, hsa-miR-33b-5p, hsa-miR-484, hsa-miR-590-3p, hsa-miR-34b-5p, hsa-miR-214-3p, hsa-miR-1260b, hsa-miR-100-5p, hsa-miR-137-3p, hsa-miR-21-5p, hsa-miR-1228-3p, hsa-miR-504-5p, hsa-miR-142-3p, hsa-miR-99a-5p, hsa-miR-30a-5p, hsa-miR-671-5p, hsa-miR-34c-5p, hsa-miR-455-3p, hsa-miR-126-3p, hsa-miR-373-3p, hsa-miR-361-5p, hsa-miR-9-5p, hsa-miR-25-3p,
hsa-miR-302a-3p, hsa-miR-151a-3p, hsa-miR-375-3p, hsa-miR-140-5p, hsa-miR-940, hsa-miR-1229-3p, hsa-miR-148a-3p, hsa-miR-615-3p, hsa-miR-199a-3p, hsa-miR-99b-5p, hsa-miR-7-5p, hsa-miR-744-5p, hsa-miR-148b-3p, hsa-miR-197-3p, hsa-miR-365a-3p, hsa-miR-513a-3p, hsa-miR-29c-3p, hsa-miR-30e-5p, hsa-miR-335-5p, hsa-miR-500a-3p, hsa-miR-23a-3p, hsa-miR-19b-1-5p, hsa-miR-146a-5p, hsa-miR-1180-3p, hsa-miR-26b-5p,
hsa-miR-1224-5p, hsa-miR-760, hsa-miR-138-5p, hsa-miR-98-5p, hsa-miR-183-5p, hsa-miR-106b-5p, hsa-miR-877-3p, hsa-miR-10a-5p, hsa-miR-185-5p, hsa-miR-18a-3p, hsa-miR-191-5p, hsa-miR-34a-5p, hsa-miR-10a-3p, hsa-miR-423-3p, hsa-miR-155-5p, hsa-let-7b, hsa-miR-199a-5p, hsa-miR-877-5p, hsa-miR-30c-5p, hsa-miR-92a-3p, hsa-miR-1-3p, hsa-miR-589-3p, hsa-miR-505-3p, hsa-miR-34b-3p, hsa-miR-302c-3p,
hsa-miR-342-5p, hsa-miR-93-3p, hsa-miR-421, hsa-miR-503-5p, hsa-miR-935, hsa-miR-130b-3p, hsa-miR-204-5p, hsa-miR-320a-3p, hsa-miR-424-5p, hsa-miR-423-5p, hsa-miR-20b-5p, hsa-miR-196b-5p, hsa-miR-181b-5p, hsa-miR-15b-5p, hsa-let-7c-5p, hsa-miR-125a-5p, hsa-miR-96-5p, hsa-miR-338-3p, hsa-miR-425-5p, hsa-miR-106a-5p, hsa-miR-23b-3p, hsa-miR-133a-3p, hsa-miR-1226-3p, hsa-miR-24-3p, hsa-miR-193b-3p,
hsa-miR-130a-3p, hsa-miR-339-5p, hsa-miR-30d-5p

microRNA set: GO0005622 intracellular
